# Rrp1

Organism: Mus musculus
Source: miEAA, NPInter mature

microRNAs (8):
mmu-miR-1933-3p, mmu-miR-1960, mmu-miR-30c-1-3p, mmu-miR-30c-2-3p, mmu-miR-423-3p, mmu-miR-705, mmu-miR-711, mmu-miR-767
